# megacolon

Organism: Homo sapiens
Source: Harmonizome dataset DISEASES Curated Gene-Disease Association Evidence Scores
Set type: disease
Association: gene-disease associations by integrating evidence from manual literature curation
Measurement: association by literature curation

A colonic disease that is characterized by an abnormal dilation of the colon. (Human Disease Ontology, DOID_11372)

Genes (13):
- CCDC6 (coiled-coil domain containing 6)
- ECE1 (endothelin converting enzyme 1)
- EDN3 (endothelin 3)
- EDNRB (endothelin receptor type B)
- GDNF (glial cell derived neurotrophic factor)
- KIFBP (kinesin family binding protein)
- L1CAM (L1 cell adhesion molecule)
- NRG1 (neuregulin 1)
- NRTN (neurturin)
- PCM1 (pericentriolar material 1)
- RET (ret proto-oncogene)
- SOX10 (SRY-box transcription factor 10)
- ZEB2 (zinc finger E-box binding homeobox 2)
